Organism: Rattus norvegicus
Source: miEAA, GO Annotations indirect mature

microRNAs (2):
rno-miR-320-3p rno-miR-378a-3p

microRNA set: positive regulation of developmental growth (GO:0048639)
